Phenotype: incomplete mitotic sister chromatid segregation, with phi-shaped DNA mass
Species: Schizosaccharomyces pombe
Database: PomBase single-locus phenotype annotations
Description: A cellular process phenotype in which mitotic sister chromatid segregation stops before completing separation of chromosomes, and most of the DNA remains in a single mass at or near the midpoint of the mitotic spindle, but portions of the chromosomes can separate along the spindle, resulting in the formation of a DNA mass shaped like the Greek letter phi.
Identifier: FYPO:0004098
Synonyms: incomplete mitotic sister chromatid segregation, with phi-shaped DNA mass, during vegetative growth
Parent terms: is a incomplete mitotic sister chromatid segregation

Genes whose perturbation gives this phenotype (2):
- ark1 (aurora kinase): ark1-as3 (amino_acid_mutation, Not assayed or wild type, Electrophoretic mobility shift assay data) PMID:21540296
- cut14 (condensin complex SMC subunit Smc2): cut14-208 (amino_acid_mutation, Not assayed or wild type, microscopy) PMID:7957061
